# TG(18:1(11Z)/20:3n6/22:2(13Z,16Z))

Organism: Homo sapiens
Source: Harmonizome dataset HMDB Metabolites of Enzymes
Set type: metabolite
Association: protein-metabolite associations by manual literature curation
Measurement: association by literature curation

Genes (34):
PNPLA3, APOA5, CEL, DGAT1, DGAT2, APOE, MOGAT3, MTTP, CPT1A, MGLL, APOA4, SLC27A1, PNPLA4, MOGAT2, MOGAT1, PNLIPRP2, CES1, PLB1, LIPA, CPT2, LPL, CETP, CPT1B, APOA1, CD36,
LIPC, PNLIPRP1, APOC3, LIPG, P4HB, APOB, PNLIP, LIPF, LIPE

Link: http://www.hmdb.ca/metabolites/HMDB49461
